Set: ABEMACICLIB
Species: Homo sapiens
Database: Enrichr library DGIdb Drug Targets 2024
Set type: protein targets of a drug or compound
Resource: https://dgidb.org/

Genes (13):
- ESR1 (estrogen receptor 1)
- TP53 (tumor protein p53)
- NRAS (NRAS proto-oncogene, GTPase)
- KRAS (KRas proto-oncogene, GTPase)
- CDK4 (cyclin dependent kinase 4)
- PGR (progesterone receptor)
- ABCB1 (ATP binding cassette subfamily B member 1)
- MKI67 (marker of proliferation Ki-67)
- ESR2 (estrogen receptor 2)
- PIK3CA (phosphatidylinositol-4,5-bisphosphate 3-kinase catalytic subunit alpha)
- ERBB2 (erb-b2 receptor tyrosine kinase 2)
- BRAF (B-Raf proto-oncogene, serine/threonine kinase)
- CDKN2A (cyclin dependent kinase inhibitor 2A)
